abnormal respiratory electron transport chain
Rattus norvegicus, Rat Genome Database, Mammalian Phenotype annotations

anomaly in the process in which a series of electron carriers operate together to transfer electrons from donors such as NADH and FADH2 to any of several different terminal electron acceptors to generate a transmembrane electrochemical gradient

Identifier: MP:0010955
Parent terms: is a abnormal mitochondrial physiology; is a abnormal cellular respiration

Genes whose perturbation gives this phenotype (1):
- Isca1 (iron-sulfur cluster assembly 1): PMID:31016283
